# HCC1143 (part 2 of 2)

Organism: Homo sapiens
Source: Harmonizome dataset Heiser et al., PNAS, 2011 Cell Line Gene Expression Profiles
Set type: cell line
Association: gene-cell line associations by differential expression of gene across cell lines
Measurement: gene expression by microarray

disease: primary ductal carcinoma (Cell Line Ontology, CLO_0003630)

High expression, continued:
TPM2, DACT1, PTPRR, VPS13A, RBMY2BP, CLDN22, FRMD3, R3HDM1, NCBP1, PARD3B, NMU, NDUFB6, COQ10A, GGA1, SERTAD1, MTRF1L, SNRPD3, GRN, CHMP2B, CHEK1, ITGA3, RPA2, KCTD9, ZDHHC14, SUPT5H,
ROBO4, KRT38, DOCK9, CCDC6, PRCD, IRAK2, RANBP10, RAB2B, NSD1, NME1, POLR2F, GLI4, TRH, TNS3, SLC30A4, ANKRD24, LRRC37A3, OR1J2, AKAP6, GNL3L, PCNX2, PIP5K1A, KIF11, HDGF, MRPS24,
OR2T33, NLE1, NDFIP2, KRTAP13-3, ZCCHC2, ZNF121, SNW1, SLC25A39, POFUT2, RPS6KA5, FBXO34, CYLC1, IFITM1, OVOL2, GPR149, FGA, GFI1, CHD5, OR5K1, PYGB, MAPK7, SHPRH, RAB11FIP2, TMEM109, KLC1,
LRRC20, INPP5F, TLN1, FBXO41, CLK4, EP400, SLFN13, ACSBG2, YWHAZ, TMPRSS5, DAPK1, TMEM52, CALHM6, SULT1C4, FOXB2, ZFTRAF1, LAIR2, TMEFF1, ZNF80, TRIM37, KRT34, INTS6L, TAS1R3, SH3BP1, HTR3E,
TRUB1, CFAP65, MPL, NAP1L6P, TAS1R1, ARMC6, SCGB1A1, LRRC14, PABPN1, CKS1B, LILRB4, GPAM, CEMIP2, CDON, NUP210, MKI67, UBE2T, RNF20, IPMK, HOXB7, FANCB, DNAH14, TCF4, WFDC10A, DBX1,
KRTAP5-9, ZNF620, KLRG1, ANP32A, ARMCX5, SPP2, SHMT1, NUP160, GTF2H3, DLEC1, TTC5, SACK1G, KLF16, NLRP10, TCHHL1, ENOX2, PYY2, SLAMF9, PRB3, DDX49, KNTC1, ST6GALNAC6, LSM14A, VPS72, METTL4,
NPLOC4, KIRREL1, DHX37, GUCY1A1, DHRS7C, EXPH5, AGPAT3, CD53, TTC24, KIF25, PDSS1, FLNA, SV2C, NKAP, PUS3, ATP23, OR2T1, COL13A1, PSMD8, KLHL28, ZNF14, GINS2, CLYBL, PGRMC1, SAMD4B,
POLR1E, ASB14, DDX19B, TEAD4, HES2, FTSJ3, OR11K1P, CAST, LMNB2, XPNPEP1, CBLC, STXBP1, PLAAT1, KCNIP4, SBF1, SLBP, LILRB2, CTNNAL1, ASTN1, PTER, E2F1, DMKN, MTMR14, SPANXN5, LCE3A,
SLC5A9, ALKBH8, FAM91A1, METTL8, SLAMF6, SNX11, LECT2, RAET1G, SLC9A6, HTN3, ATP6V0A2, OR2T27, PA2G4, PLS3, RBM8A, TIMCC, DYNC1I1, BRD1, AADACL3, ALOX12P2, BTAF1, SUDS3, SH3TC2, SHARPIN, TREML1,
NAGA, ADCK1, FAM86B1, TM4SF1, IFITM3, IGKV1-5, U2AF2, ZNF609, STOX1, PPA1, SMC6, ENC1, USP18, FUT4, SETX, YWHAE, HMGB1, SNX5, CDC42EP3, FMO2, TTC3, SPINK1, TAF15, OPN4, KDELR1,
MKKS, ZMYM3, OPRPN, DEFA6, BAHCC1, DUXA, ZNF487, PRAMEF8, SUPT4H1, KRTAP10-11, GTSE1, SS18, ADAM20, ZW10, OTUD3, DEFB108B, OLIG3, OR52A4P, MAML2, SH2D1A, ZNF696, PSMD9, ACTG1, PHF2, MTHFD1L,
PHACTR4, ATP4B, ZNF628, FANCI, FAM111B, CTSC, THOP1, HINT2, RAD54L2, PNPT1, SLC45A2, SLC27A1, ANKRD27, PICALM, MBNL3, CHD3, FGF13, STYXL2, CNOT1, DST, NCF1C, H2BC13, SRGAP3, PPP3R1, DPPA4,
PPP1R3A, ADGRE5, SEL1L2, SURF2, ATP5MC3, SYCP2, TAS2R1, ILF3, KNCN, KIAA1614, SATL1, PTPRG, MFGE8, G6PC2, KEAP1, BTG3, APOA2, NACAD, FLVCR1, MAPK9, TNFRSF13C, SACK1B, KLK1, CCL3L1, LRRK1,
SRGAP2, FOXN2, TERF2, HSPA8

Low expression (1313):
LRRC41, MRPS14, ZNF35, OCIAD1, NAGLU, PBRM1, HINT1, ARPC1B, ARFRP1, VPS26B, FMR1, SLC30A5, ATP6V0E1, CASP6, SSTR3, CIAO1, COPS4, ANKMY2, GORASP2, G3BP2, EMD, NUDT18, ZNF28, SMUG1, SAR1B,
CHST12, CLCN7, FAM8A1, AMDHD2, MAN2C1, CYB5R1, ZNF616, PJA2, SNX13, ZNF761, SCP2, ACACB, DNASE2, RNASEL, AFF1, WDR26, AHCYL1, ZDHHC4, SLC5A8, PPCS, APC, KRIT1, TRPA1, LCMT1, NUBP2,
NUDT16, UQCRQ, SCAMP1, ANKRD37, ATP5IF1, NDUFB10, NDUFA2, FEM1C, SEMG1, RRAGC, RPA3, MRPS34, KRTAP19-7, WDR13, CD63, GRSF1, MRM2, ATP5MC2, PLEKHH3, ANKRA2, RGSL1, CETN2, RNPEP, FARS2, GRIN2A,
GEMIN8, GRINA, ERGIC1, CHCHD5, COPB2, FBXO8, PMPCB, INPPL1, ZNF350, HSD17B4, IKBKB, SEC24D, ZFAND2A, OR2D2, STX1B, GFRA2, COX18, DBI, HADH, ZNF765, MNS1, ZNF234, DELE1, BEST4, NDUFB8,
CACNG6, ACAD8, UTY, PTCD2, DOP1A, SEMA3F, MAGEA11, ORAI3, HADHB, ACOX3, IFT74, TSC22D3, CFAP184, NLRP5, CCNI, GNB2, PC, STARD3NL, DDX23, TMEM120A, ETFDH, TBL2, PSEN2, PCDHB5, TMEM129,
ZNF680, PGD, TUBAL3, SCOC, RCVRN, SLC39A13, GGCX, PAFAH2, ARF3, ICAM3, YTHDC2, MCCC1, ZNF701, ARV1, NDUFB5, FDFT1, SLC25A46, MGRN1, SYNGR3, SLC66A1, GPR65, IL31, SP110, CALCOCO1, GCDH,
GPR37, HCN4, ARHGAP1, UBQLNL, PPA2, KLHL20, UBE2B, GNPTG, TRIM34, SLC35D1, RANBP9, ATP6V0C, COX5B, TXNDC11, HARS2, DDX59, TENT2, SPATA4, GALT, IQCE, VPS13D, COX8A, SLA, CD2BP2, PLN,
PCDH17, ATG4A, TLR8, RAMP2, WDR55, HIBADH, IFT172, H2AJ, TIMM10, RHOT2, OSBP, ZNF585A, GFER, PRNT, ZNF468, HERPUD2, RERE, RXRA, ALKBH7, COPS6, SDF2, POU3F4, NHLH1, PCBP4, MMP12,
PSENEN, WNT2, FGL2, OR2D3, PITX1, WDR41, PRRC1, TUSC1, QDPR, USP28, HNRNPA2B1, ANKS3, PTPRCAP, CYP11A1, APAF1, DAND5, PLA2G6, CD163L1, CNIH4, RHOD, SEC24A, THRSP, UGDH, NDUFS4, DHX15,
AFF4, MAN2B1, MCCC2, TEX13B, PIGS, NDFIP1, PCDHB6, TMEM59, STX16, IGLV4-69, CPT2, TBK1, BIRC8, NPVF, BCL2L14, SLC35A1, GLCCI1, HAGHL, H2BC1, JAM3, CDH10, GNA12, SNX2, ZNF214, SLC14A1,
PDK1, ASPN, WSB1, PIWIL3, ASB8, MVK, PRMT6, MRFAP1L1, MPV17, ZNF345, PPP2R2D, H2BC15, PRDX5, POLD4, KCNK10, ASL, ATP6V0D1, TELO2, WDR19, ABT1, PHETA1, OR52A5, DPF3, SIDT2, MAN2A1,
RALA, SLC25A4, ZSCAN4, PNRC1, CABP7, ZNF738, MRPL32, ELOVL1, TMCO4, COPZ1, POLR3E, HS6ST3, GTF2I, PPP2CA, TRAM1L1, PMFBP1, PDE6C, H2BC18, GPBP1, RAB28, CTNND1, NME4, UNC50, TESC, TMEM14C,
POLK, CD99L2, NOXO1, KBTBD2, ZNF600, GNG3, GALP, RGS18, HOXB1, ORMDL3, UXT, GLIPR1L1, HPS3, DRC9, COMMD8, ADRA1D, OR8D1, RAPSN, NEU1, ATCAY, CD38, ACACA, EFCAB5, TAPT1, CCNG1,
ARHGEF6, SPINT4, LSM10, ARMC3, SLC9A5, CCNB1, CBX3, PCDHB12, TBX2, COMTD1, SEPTIN8, GLB1L, DKK2, LRPAP1, SOX21, ELOB, SLC33A1, PTPN18, VMA22, COXFA4, ZNF304, FOXN1, MFSD1, NPAS1, TBC1D16,
SLC15A3, ZNF740, GIPC2, HSPA1L, ADCY8, CUZD1, TAC3, PCDHB15, PLPP5, IGLV4-3, WT1, ANKIB1, COPB1, VCF2, ARRDC4, PEX11G, HOXB6, ADAMTS18, DNAJA3, CCNG2, MORN2, DALRD3, RCHY1, RO60, ZNF665,
COASY, MLYCD, OR5M3, TEX12, KIAA0319L, DNAJC14, IAPP, SGCA, APEH, ECHDC2, YPEL3, KRT28, TES, EEF1E1, OR56B1, DMXL1, KLHL17, GDF2, NUDT16L1, RHOBTB2, DCTN5, METTL9, IFT20, SRP14, ATP5ME,
CYP19A1, OR6C3, IL11RA, STK11IP, SLC30A2, ZNF676, FGF3, LRRTM2, RETREG3, ZNF117, CHCHD1, MAG, NPTX1, KRTAP20-1, CXXC5, TPCN1, ARFIP1, DKKL1, ZNHIT3, SLC25A3, HEXB, STUB1, ZNF580, CEACAM7, WFDC8,
GLRX2, METRN, CETN3, RHOBTB3, VPS41, NXF4, ARL6IP5, SUOX, SSR1, GFM2, ST8SIA4, ENPP7, FCHO2, VAX2, AP4M1, MSC, TMEM60, ACBD6, IL13RA2, RABIF, ZBTB41, SCARB2, IGF2R, DYNC2LI1, KHDRBS2,
SCGB2A1, KLF9, VEGFB, AGTRAP, ACP2, LAPTM4A, CERT1, BBC3, SLC19A2, SH2B1, WIPI2, TXLNB, CASP9, HPSE2, MACROH2A1, TRIM5, PARK7, MMAA, CIAO3, COQ10B, NDUFS8, DPH5, HOXD12, NME3, CLCN6,
ZNF585B, HBP1, CA12, FOXE1, COMMD10, EFHC2, MXD4, USP38, CBY2, FBXL9P, MDM4, NSDHL, COMP, TP53INP1, ZNF320, UROD, RSBN1L, PSMD10, ABCD2, SFRP5, ZNF12, PCYT1B, RTL4, CCL7, HFE,
MPG, RAB5B, BBS4, EPS8L1, CD70, OLIG1, SEPHS2, LMO1, SALL3, MOV10, ETFA, PTPN23, LYRM1, LRRC43, CYLD, SPANXD, DOK6, DHPS, NDUFS7, DLGAP1, RAB33B, SRP19, HMGCL, EEF2K, OR5AP2,
WDSUB1, OR6M1, SRRM2, DNAJB9, SLC35B3, ABCD4, GATA2, DNHD1, CCDC60, ZNF493, SAP30L, GNPAT, RAX, CD151, ZNF446, PSMA1, UBC, ZNF426, AGGF1, NSMCE1, LMO2, PPP1R14D, OR13C8, NOAZFP, SEMA3B,
CTBS, ARSA, NMD3, ADCY6, PPIC, SLC25A23, TMEM106B, AASS, DUS4L, DPM3, GALNT10, IFT54, MMUT, RALB, MLX, PLPP6, SLC38A4, RPH3A, EFCAB3, MMP25, KCNQ1, MPZL1, HOXB2, RGS12, TSNAXIP1,
H1-3, ZNF257, FAM24B, ORMDL2, SYCP3, REEP5, HSPB8, HADHA, COG7, MRPS27, ZNF85, MTDH, HCK, STK36, ZNF92, STAC3, TNK2, PNPLA2, DDX46, OLFML1, OR7G1, AMBP, ABHD6, RAD23A, SPOCK3,
SYCP1, ETFRF1, LRRC23, RAB9A, PSMA2, SLC28A1, RAB24, OR8K3, USP40, F7, TTC14, TRIM21, MMAB, TYSND1, EGLN1, SSBP2, EXOSC6, SLC18A2, HAGH, SERPINA6, OR8U1, SENP7, PCBP2, TCF15, RHBDF1,
NOTCH2, ZNF597, ATOH8, ZNF99, DTNBP1, XPR1, EDEM3, SCD, LGALS4, PSMG3, TXNDC12, TBC1D7, ELOVL6, PZP, GPR158, TMEM190, GPR85, CMBL, OR52D1, SPAG16, MYOT, BLOC1S1, PTPN12, TFF1, YPEL5,
DUSP26, ZNF771, DHCR24, SLC35F5, SPNS1, MMP27, CTPS2, SLC12A3, S100A7A, HIBCH, RNF7, ZNF669, SLC35H1, SGSH, PAIP2, RPGRIP1, KYAT3, TBC1D9, APOC2, RASGRP4, SLC30A9, COX7C, ZBTB37, PPP1R7, SLC49A4,
USO1, EIF2AK1, GUF1, GBA3, ATP1B4, PEX6, DHRS9, SLITRK1, LACRT, TMEM106C, FANK1, HK1, SEC31B, LRCH4, PSMA5, NDUFS1, VSIG1, NAT1, FXYD2, NUDT4, HCFC1R1, CNOT8, TDRD9, CHMP2A, TSC22D4,
FBXL17, IL33R, ZNF91, SEC22C, RIBC1, L1TD1, ZNF548, CPD, PRDX6, SIPA1, DHH, DECR2, ATP6V1A, SIL1, NAV1, PANK3, RHBDD2, CLCN3, PELI3, ZMAT2, SPRED2, TMEM186, ZDHHC24, CSAD, PCSK2,
MAGIX, PEX14, CMTM2, SEC31A, RAPGEF3, ABI3, PPP1R3C, BTN3A1, MBTPS2, SLC4A10, TYR, SERINC2, KGD4, IRAG2, JARID2, RPL34, ZNF20, TNS2, PDE1B, ITGA2B, EN2, SPATA22, LRRC34, TOLLIP, LGR4,
NEUROG2, OR13C3, TAF10, OR1A1, BABAM2, SLC25A29, TSC2, NLK, UPK3A, USH1C, RPS13, CCL26, KCNA6, SLC6A12, PIGV, ACSM1, ZNF100, BSDC1, SDF4, LAYN, WDFY1, GDF15, FASTK, FBXO36, PRPF40B,
MS4A10, RTBDN, INSM2, PPP1R1C, PARP14, EARS2, OR51E1, PARP3, HCFC2, MARCKSL1, VEGFC, TMPRSS11D, MMP11, PCNP, ZNF692, FASN, TTYH3, HOMER1, GLT8D1, PGLYRP2, RAB30, ZNF777, IDH1, PSMD13, MAPRE3,
MYCT1, XG, OR7G2, TMEM88, OTUD6A, HDAC6, GNPDA2, IRF5, PMM2, SLC25A6, NEURL2, H2AC8, ZKSCAN4, PFDN5, NLGN2, VKORC1L1, KRT26, HRK, GBP3, CDKL3, SRGN, ZNHIT1, SLC17A6, DNAJC12, NFKB1,
TRO, IMMP1L, VPS37D, SLC29A3, CORO6, STBD1, CIDEA, CLIC6, MIER3, HMGCR, TP53INP2, COQ9, SNX3, TIMM17A, KRT10-AS1, PON2, NLGN1, KLHDC2, FBLN5, DLG5, NSUN5, TPSG1, CHMP7, INTU, EPAS1,
RPL30, ZNF441, SLAIN2, SMAD5, CDKN1B, PHF14, BTK, SDHB, KDELR2, FLYWCH1, LRRC47, SOD1, SSH3, TMEM187, MR1, NDUFS2, ARL6IP1, H1-10, GKN2, UQCRC2, PDXDC1, PIGF, ZNF793, SPRYD3, KIF13B,
MANBA, ADHFE1, DRD4, TESMIN, ANKRD7, ANPEP, ADGRD1, FUCA2, ABCB8, SEMA6A, FBXO11, PRKAG1, OVCH1, TBX5, MCEE, HERPUD1, CORIN, KMT5C, TSKU, MPV17L, CPEB1, LDLRAP1, LMLN, CAPZB, CACNA1H,
NDUFB7, NOMO3, GNGT2, FANCF, TMEM164, DUSP13B, ECHDC3, RDH5, PCK1, TMT1B, WDR90, GPR34, DNAI1, RCC1L, TTR, ZNF790, MRPL24, IL6ST, RRAGB, CACNA1I, NCOR2, RWDD2A, SSTR2, NDUFA7, CHTF18,
RNF41, DNAH3, PCCA, LHX1, SPSB3, ADD1, CNTN5, GPKOW, EIF1AY, TCTN1, RPL9, GBP2, CTNNA1, TMEM9, PARVG, STX12, LDB3, DCP2, FCHSD1, GALNT11, ABCA7, VSX1, TMEM147, GRID1, MAN1C1,
ALDH3B1, ZNF788P, C1GALT1, ZNF200, ANKRD50, DNAAF11, PIGC, LGI3, PKIA, ERAL1, MRPS11, QSOX1, OPN3, UNKL, EMX2, APOL3, FXR1, CD300A, BDKRB2, TANK, NUMA1, EDN3, SMARCAL1, TPBG, VAMP5,
SLC66A3, TOMM7, EYA1, IGHD, QPRT, CCDC112, BORCS5, PLTP, AGTR2, SESN1, TAX1BP1, PAAF1, RXFP2, MLLT3, TACC2, IGLV3-10, RGS2, PKNOX2, NOL3, H2AC6, OR13F1, INHA, FOXP1, RAB40C, TAPBPL,
WDR35, AP3S1, SLC25A10, RABEP2, PEG3, TXNDC15, IVNS1ABP, MX2, NUB1, CCL19, VASN, STK33, MOCS2, HIF3A, PPM1B, ZNF503, CPVL, TMED3, DQX1, LSM6, ACE2, BBOX1, HECTD3, WHR1, BCKDK,
RPL10L, GLT8D2, HSPB9, NIT1, UBTD2, OSBPL2, GABRB3, SHBG, SERPINI1, IKZF3, AP1S1, DRC7, TEX11, TAF1B, CNOT12, RBM41, MZF1, NEUROD4, WDR72, ZSCAN16, OR2Z1, MARF1, CCDC12, BLNK, TMEM175,
PRKD1, TFE3, EIF3B, APOC3, DOK2, SRPK2, BEST2, EGFL6, CD33, RAPGEFL1, LENG9, GRPEL1, FAM234A, UBQLN2, OR52B2, GFRAL, DUSP16, ZNF93, DKK1, ELP4, NOD2, STX4, RPL31P10, ACSL5, DSCAM,
ZNF408, H2BC3, ZNF572, SPEF1, MYH8, CYSLTR2, PNMA3, GTF3C2, DOK4, ANKS1B, RGMA, CAGE1, TOMM40L, ZNF541, RAB37, ZNF764, AIPL1, CTNNA3, MRFAP1, NT5C, CLEC3A, GPRC5C, CLIP3, KIAA0513, NUDT12,
KLHL8, SPO11, ALDH6A1, MITD1, ZNF138, GRIA4, ATG12, MAT2B, GBP1, ZGPAT, PCDHB10, TNFSF10, CBLN2, PCBD1, PLA2G4F, ZNF211, MAGI3, TMEM81, ATP10D, SLC6A16, RASSF7, PLA2G3, SCN2B, RELL1, GADD45G,
CRYM, PPARG, DLEU7, CUL7, TRPC5, DNAJC17, KCNB1, KLHDC7B, RABGEF1, ALDH7A1, DPYSL3, KRT24, OSBPL5, PGRMC2, ELAPOR2, CSMD3, STARD4, GSTA4, PARP10, IL2RG, SLC6A5, WDR5B, RNF149, CCDC42, MAST1,
KIF12, HES6, GNMT, SLC22A5, CELSR3, PANX3, RET, PPP1R3D, SAA4, CYP2B6, ARSD, B3GALT5, PHF11, MRPL22, BEX2, DYNC2I1, CCDC191, GIPR, GDPD3, CD82, APBB1IP, SFT2D1, ELSPBP1, CNOT9, ZNRF2,
DPEP1, FAS, PLAAT5, CA6, AKR7A2, SPCS1, FBXL7, CYB561D2, CHI3L2, PEX11A, ARMC9, SELENOP, OR5T3, ECH1, SAMD9L, SLC39A12, PRUNE2, MUCL1, SMAD1, SUSD1, BTBD16, IGFALS, GLA, KYNU, MORC4,
PKD2L1, ITGAL, ZFYVE21, OR5D13, OVGP1, ARHGAP4, CSF1, ZNF66, EFHC1, RDH12, AFG1L, PIK3C2G, ALDH2, CLCA2, TULP2, ZNF529, KIF1B, SPIN3, NPFFR2, CCDC78, CDYL2, HOXB3, MMP19, NDST1, CCDC68,
PCP4, PDS5A, FLACC1, ZNF273, CILP2, CCDC22, CACNB4, FATE1, A2M, MUC15, TLE3, P2RY6, ZPBP2, CDKN2D, POR, NRBP2, PEX16, PFKFB1, GPC6, TMPRSS3, TNFRSF6B, SYT12, SLC26A11, SLC38A3, TMC2,
SEMA3E, SCUBE2, FCSK, TMED2, TTPA, REC8, APOBEC1, B3GNT6, KL, PRAF2, PAH, XBP1, MCTP2, RNPS1, SYT10, ZNF582, SUSD3, ARMCX1, LINGO1, TRIM22, CUL3, SLC43A1, ZNF625, EIF4EBP3, ABCG1,
XYLT1, RAB26, AR, TBPL2, GRK4, DNASE1L1, SLC7A2, LRRC46, KRT36, AKR7A3, CYBA, ARL1, GYG2, TCEA3, TMEM86A, TNS1, PLA2G4A, ENPP3, PSCA, GFRA1, CGNL1, AGMAT, MERTK, SLC13A3, TIMP3,
ACSM3, TFPI, STAT5A, THBD, COL4A6, HSD17B2, ZNF415, TFF3, SIDT1, GABRA3, MSMB, FBP1, BCAS1
